# DNA-(apurinic or apyrimidinic site) endonuclease activity

Organism: Escherichia coli K-12
Source: Gene Ontology annotations
Aspect: molecular function
Evidence codes: IBA biological aspect of ancestor; IDA direct assay; IEA electronic annotation

Catalysis of the cleavage of the C-O-P bond in the AP site created when DNA glycosylase removes a damaged base, involved in the DNA base excision repair pathway (BER).

Genes annotated directly (4):
- mutM (DNA-formamidopyrimidine glycosylase): enables, IDA PMID:1731864; IDA PMID:8473347; IEA; IBA
- nei (endonuclease VIII): enables, IDA PMID:10862773; IDA PMID:17002303; IDA PMID:8110759; IEA; 1 more
- nfo (endonuclease IV): enables, IDA PMID:2453510; IBA
- nth (endonuclease III): enables, IDA PMID:1846560; IDA PMID:2449657; IEA

Identifier: GO:0003906
Synonyms: abasic deoxyendoribonuclease activity; AP deoxyendoribonuclease activity; apurinic deoxyendoribonuclease activity; apurinic/apyrimidinic endodeoxyribonuclease activity; apyrimidinic deoxyendoribonuclease activity; deoxyribonuclease (apurinic or apyrimidinic) activity
Parent terms: is a DNA endonuclease activity
Child terms with annotated genes: class I DNA-(apurinic or apyrimidinic site) endonuclease activity (3)
